Organism: Homo sapiens
Source: Rat Genome Database disease ontology annotations
Evidence codes: IAGP association of genotype and phenotype

Genes annotated directly (1):
- IL23R (interleukin 23 receptor): IAGP from OMIM; IAGP from ClinVar PMID:25741868; IAGP from ClinVar PMID:28492532

Disease: psoriasis 7
A psoriasis that has material basis in variation in a region on chromosome 1p that includes IL23R.
Identifier: DOID:0111279
Synonyms: PSORS7
Parent terms: is a psoriasis
